Organism: Homo sapiens
Source: Rat Genome Database disease ontology annotations
Evidence codes: ISO sequence orthology

Genes annotated directly (4):
- GCH1 (GTP cyclohydrolase 1): ISO PMID:32562786
- ADM (adrenomedullin): ISO PMID:17263982
- NPY (neuropeptide Y): ISO PMID:23622727
- CFH (complement factor H): ISO PMID:17263982

Further genes annotated to more specific terms (43):
- ACE (angiotensin I converting enzyme)
- AGT (angiotensinogen)
- AHR (aryl hydrocarbon receptor)
- ATP5F1D (ATP synthase F1 subunit delta)
- CASP3 (caspase 3)
- CASP9 (caspase 9)
- CCL2 (C-C motif chemokine ligand 2)
- CD14 (CD14 molecule)
- CLDN1 (claudin 1)
- CLDN3 (claudin 3)
- CLDN5 (claudin 5)
- CRP (C-reactive protein)
- CSF3 (colony stimulating factor 3)
- CYP1A2 (cytochrome P450 family 1 subfamily A member 2)
- F7 (coagulation factor VII)
- FASLG (Fas ligand)
- GPT (glutamic--pyruvic transaminase)
- HMGB1 (high mobility group box 1)
- HMOX1 (heme oxygenase 1)
- HP (haptoglobin)
- ICAM1 (intercellular adhesion molecule 1)
- IL6 (interleukin 6)
- JAK2 (Janus kinase 2)
- LBP (lipopolysaccharide binding protein)
- MBL2 (mannose binding lectin 2)
- MIR155 (microRNA 155)
- MIR21 (microRNA 21)
- NFKBIA (NFKB inhibitor alpha)
- NOS3 (nitric oxide synthase 3)
- NQO1 (NAD(P)H quinone dehydrogenase 1)
- NR1H4 (nuclear receptor subfamily 1 group H member 4)
- PARG (poly(ADP-ribose) glycohydrolase)
- PPP1R15A (protein phosphatase 1 regulatory subunit 15A)
- PROC (protein C, inactivator of coagulation factors Va and VIIIa)
- RELA (RELA proto-oncogene, NF-kB subunit)
- SERPINC1 (serpin family C member 1)
- SERPINE1 (serpin family E member 1)
- SOCS1 (suppressor of cytokine signaling 1)
- TNF (tumor necrosis factor)
- TRAF6 (TNF receptor associated factor 6)
- TREM1 (triggering receptor expressed on myeloid cells 1)
- VWF (von Willebrand factor)
- XDH (xanthine dehydrogenase)

Disease: Intestinal Ischemia
A hypoperfusion of the blood through the intestine caused by a pathologic constriction or obstruction of its blood vessels, or an absence of blood circulation.
Identifier: DOID:9004663
Synonyms: intestine ischemia
Parent terms: is a ischemia; is a intestinal disease
Child terms with annotated genes: Intestinal Reperfusion Injury (43)
